fluprednisolone
Homo sapiens, DSigDB

Evidence: approved drug, PubChem bioassay activity

Targets (2):
- AR (androgen receptor): Potency 0.0169 uM; Ratio Potency (uM) 0.0230141 uM; Potency 0.0239 uM; Ratio Potency (uM) 0.0239145 uM
- NR3C1 (nuclear receptor subfamily 3 group C member 1): Ratio Potency (uM) 0.0242767 uM; Ratio Potency (uM) 0.0258222 uM
